Advanced Lung Cancer
Homo sapiens, Harmonizome dataset DisGeNET Gene-Disease Associations

Link: https://www.disgenet.org/browser/0/1/0/C4524268
Set type: disease
Association: gene-disease associations curated from genetic association studies
Measurement: genetic association by data aggregation from genome-wide association and other genetic association studies

Genes (57):
ABCG2, ACKR3, ALB, ALK, AURKA, BATF2, BPTF, BRAF, CD27, CD274, CLU, CPEB4, CRP, CTLA4, CYP1A1, EGFR, ERCC2, ETS1, FOLR1, HRG, IL2, IL6, IRF4, KIF23, KIFC1,
KRAS, MAP2K7, MET, MMP7, MMP9, MTA1, NFE2L2, NKX2-1, NOTCH2, NUCB2, PDCD1, PIK3CA, PIK3CB, PIK3CD, PIK3CG, PKP1, PRDX1, PRKRA, PRRX1, RBBP6, ROS1, SFTPD, SMUG1, SPNS2, TGFB1,
TP53, TPO, UGT1A1, VEGFA, VIM, XRCC1, ZNF415
